Organism: Homo sapiens
Source: Harmonizome dataset DisGeNET Gene-Disease Associations
Set type: disease
Association: gene-disease associations curated from genetic association studies
Measurement: genetic association by data aggregation from genome-wide association and other genetic association studies

Genes (103):
- IL33 (interleukin 33)
- IL13 (interleukin 13)
- VEGFA (vascular endothelial growth factor A)
- CHRNA3 (cholinergic receptor nicotinic alpha 3 subunit)
- PPP1R42 (protein phosphatase 1 regulatory subunit 42)
- HNMT (histamine N-methyltransferase)
- FCER2 (Fc epsilon receptor II)
- PTTG1IP (PTTG1 interacting protein)
- RNASE3 (ribonuclease A family member 3)
- HHIP (hedgehog interacting protein)
- CHRM3 (cholinergic receptor muscarinic 3)
- LTA (lymphotoxin alpha)
- F11R (F11 receptor)
- PROC (protein C, inactivator of coagulation factors Va and VIIIa)
- VDR (vitamin D receptor)
- CCL3 (C-C motif chemokine ligand 3)
- IL9R (interleukin 9 receptor)
- SOD2 (superoxide dismutase 2)
- TRPV1 (transient receptor potential cation channel subfamily V member 1)
- CASP10 (caspase 10)
- PLA2G4A (phospholipase A2 group IVA)
- GATA3 (GATA binding protein 3)
- KAT5 (lysine acetyltransferase 5)
- IL5 (interleukin 5)
- MAPK8 (mitogen-activated protein kinase 8)
- NLRP3 (NLR family pyrin domain containing 3)
- UQCRC2 (ubiquinol-cytochrome c reductase core protein 2)
- CAV1 (caveolin 1)
- TNF (tumor necrosis factor)
- ITGB3 (integrin subunit beta 3)
- TACR1 (tachykinin receptor 1)
- SERPINE1 (serpin family E member 1)
- PTGER4 (prostaglandin E receptor 4)
- ADRB2 (adrenoceptor beta 2)
- NDUFA2 (NADH:ubiquinone oxidoreductase subunit A2)
- DPP10 (dipeptidyl peptidase like 10)
- PHF11 (PHD finger protein 11)
- CASP8 (caspase 8)
- ADAMTS12 (ADAM metallopeptidase with thrombospondin type 1 motif 12)
- PTGDR (prostaglandin D2 receptor)
- IL1RN (interleukin 1 receptor antagonist)
- HPGDS (hematopoietic prostaglandin D synthase)
- HLA-G (major histocompatibility complex, class I, G)
- IL31 (interleukin 31)
- GSTP1 (glutathione S-transferase pi 1)
- RBM45 (RNA binding motif protein 45)
- NOS2 (nitric oxide synthase 2)
- MAML3 (mastermind like transcriptional coactivator 3)
- SOD3 (superoxide dismutase 3)
- ORMDL3 (ORMDL sphingolipid biosynthesis regulator 3)
- VIP (vasoactive intestinal peptide)
- MMP1 (matrix metallopeptidase 1)
- CCL2 (C-C motif chemokine ligand 2)
- SLCO6A1 (solute carrier organic anion transporter family member 6A1)
- PCDH1 (protocadherin 1)
- GSDMB (gasdermin B)
- NGF (nerve growth factor)
- CHI3L1 (chitinase 3 like 1)
- CTLA4 (cytotoxic T-lymphocyte associated protein 4)
- CCR2 (C-C motif chemokine receptor 2)
- IL9 (interleukin 9)
- IL4 (interleukin 4)
- SLC52A1 (solute carrier family 52 member 1)
- HLA-DOA (major histocompatibility complex, class II, DO alpha)
- CXCL8 (C-X-C motif chemokine ligand 8)
- TAC1 (tachykinin precursor 1)
- CD14 (CD14 molecule)
- MS4A3 (membrane spanning 4-domains A3)
- HBEGF (heparin binding EGF like growth factor)
- F2RL1 (F2R like trypsin receptor 1)
- CYSLTR1 (cysteinyl leukotriene receptor 1)
- ICAM1 (intercellular adhesion molecule 1)
- CCL5 (C-C motif chemokine ligand 5)
- IFNG (interferon gamma)
- SCGB1A1 (secretoglobin family 1A member 1)
- SERPINA1 (serpin family A member 1)
- TBX21 (T-box transcription factor 21)
- ADAM33 (ADAM metallopeptidase domain 33)
- AREG (amphiregulin)
- GSTK1 (glutathione S-transferase kappa 1)
- SMPD1 (sphingomyelin phosphodiesterase 1)
- P2RX4 (purinergic receptor P2X 4)
- PTGS1 (prostaglandin-endoperoxide synthase 1)
- PDE4A (phosphodiesterase 4A)
- CCR3 (C-C motif chemokine receptor 3)
- NR1I2 (nuclear receptor subfamily 1 group I member 2)
- PTGDR2 (prostaglandin D2 receptor 2)
- NPSR1 (neuropeptide S receptor 1)
- CALCA (calcitonin related polypeptide alpha)
- IL10 (interleukin 10)
- FEV (FEV transcription factor, ETS family member)
- TRPA1 (transient receptor potential cation channel subfamily A member 1)
- CLDN18 (claudin 18)
- IL4R (interleukin 4 receptor)
- TLR4 (toll like receptor 4)
- SFTPD (surfactant protein D)
- DNAH9 (dynein axonemal heavy chain 9)
- HLA-DRB1 (major histocompatibility complex, class II, DR beta 1)
- LTC4S (leukotriene C4 synthase)
- IRF1 (interferon regulatory factor 1)
- CFTR (CF transmembrane conductance regulator)
- ESR1 (estrogen receptor 1)
- CXCL1 (C-X-C motif chemokine ligand 1)

Gene set: Bronchial Hyperreactivity
Link: https://www.disgenet.org/browser/0/1/0/C0085129
